GO term: complement activation, GZMK pathway
Species: Gallus gallus
Database: Gene Ontology annotations
Description: Any process involved in the activation of any of the steps of the granzyme K pathway of the complement cascade which allows for the direct killing of microbes and the regulation of other immune processes.
Identifier: GO:0160257
Synonyms: complement activation, granzyme K pathway
Parent terms: is a complement activation; is a innate immune response
Aspect: biological process
Evidence codes: IEA electronic annotation

Genes annotated directly: involved in, IEA (6):
- A0A8V0X8L8
- C5 (complement component 5)
- C6 (complement C6)
- C8A (complement C8 alpha chain)
- C8B (complement C8 beta chain)
- C8G (complement C8 gamma chain)
